# nuclear export (GO:0051168)

Organism: Mus musculus
Source: miEAA, GO Annotations indirect mature

microRNAs (35):
mmu-miR-101a-3p mmu-miR-101b-3p mmu-miR-1192 mmu-miR-124-3p mmu-miR-129-5p mmu-miR-130a-3p mmu-miR-149-5p mmu-miR-17-5p mmu-miR-19a-3p mmu-miR-221-3p mmu-miR-222-3p mmu-miR-223-3p mmu-miR-290a-5p mmu-miR-292a-5p mmu-miR-3084-3p mmu-miR-3087-3p mmu-miR-3110-5p mmu-miR-329-3p mmu-miR-340-5p mmu-miR-3470a mmu-miR-362-3p mmu-miR-466d-5p mmu-miR-466i-3p mmu-miR-466i-5p mmu-miR-466k
mmu-miR-466l-5p mmu-miR-466n-5p mmu-miR-491-5p mmu-miR-495-3p mmu-miR-503-5p mmu-miR-5101 mmu-miR-5125 mmu-miR-592-5p mmu-miR-669n mmu-miR-684
